Organism: Mus musculus
Source: Alliance of Genome Resources curated wild-type expression
Aspect: anatomical structure

Genes expressed here (53):
- Krt7 (keratin 7): (TS20, RNA in situ)
- Plpp3 (phospholipid phosphatase 3): (TS20, knock-in reporter) PMID:19123136; (TS20, RNA in situ) PMID:19123136
- Krt15 (keratin 15): (TS21, RNA in situ)
- Gucy1a1 (guanylate cyclase 1, soluble, alpha 1): (TS21, RNA in situ)
- Sox7 (SRY (sex determining region Y)-box 7): (TS20, RNA in situ)
- Acp3 (acid phosphatase 3): (TS20, RNA in situ)
- Irs4 (insulin receptor substrate 4): (TS21, RNA in situ) PMID:20510229; (TS21, RNA in situ)
- Cyp3a11 (cytochrome P450, family 3, subfamily a, polypeptide 11): (TS20, RNA in situ)
- Gstt3 (glutathione S-transferase, theta 3): (TS20, RNA in situ)
- Cldn3 (claudin 3): (TS20, RNA in situ)
- 2310076G05Rik (RIKEN cDNA 2310076G05 gene): (TS21, RNA in situ) PMID:20510229
- Slc14a1 (solute carrier family 14 (urea transporter), member 1): (TS21, RNA in situ)
- 4933438K21Rik (RIKEN cDNA 4933438K21 gene): (TS21, RNA in situ)
- Krt6a (keratin 6A): (TS20, RNA in situ)
- Anxa8 (annexin A8): (TS20, RNA in situ)
- S100a6 (S100 calcium binding protein A6 (calcyclin)): (TS20, RNA in situ)
- Entpd3 (ectonucleoside triphosphate diphosphohydrolase 3): (TS20, RNA in situ)
- Dbndd2 (dysbindin domain containing 2): (TS20, RNA in situ)
- Krt19 (keratin 19): (TS20, RNA in situ)
- Il17re (interleukin 17 receptor E): (TS20, RNA in situ)
- Sox2 (SRY (sex determining region Y)-box 2): (TS20, RNA in situ)
- Hoxa13 (homeobox A13): (TS21, RNA in situ)
- Ripk4 (receptor-interacting serine-threonine kinase 4): (TS20, RNA in situ)
- Bnipl (BCL2/adenovirus E1B 19kD interacting protein like): (TS20, RNA in situ)
- Wnt4 (WNT family member 4): (TS21, RNA in situ)
- Foxa2 (forkhead box A2): (TS20, RNA in situ)
- Fgf8 (fibroblast growth factor 8): (TS20, RNA in situ) PMID:23390542; (TS20, RNA in situ) PMID:12074550; 2 more
- Shh (sonic hedgehog signaling molecule): (TS20, RNA in situ) PMID:12074550; (TS21, RNA in situ) PMID:17202190; 4 more
- Bmp7 (bone morphogenetic protein 7): (TS21, knock-in reporter) PMID:19159697; (TS20, knock-in reporter) PMID:19159697
- Etv4 (ets variant 4): (TS20, RNA in situ); (TS21, RNA in situ)
- Smoc2 (SPARC related modular calcium binding 2): (TS21, RNA in situ)
- Hoxb13 (homeobox B13): (TS21, RNA in situ); (TS20, RNA in situ)
- Cmklr2 (chemerin chemokine-like receptor 2): (TS20, RNA in situ)
- Bmp2 (bone morphogenetic protein 2): (TS21, RNA in situ) PMID:12074550
- Rarg (retinoic acid receptor, gamma): (TS21, RNA in situ)
- Tspan12 (tetraspanin 12): (TS21, RNA in situ)
- Cldn7 (claudin 7): (TS20, RNA in situ)
- Krt8 (keratin 8): (TS20, RNA in situ)
- Macc1 (metastasis associated in colon cancer 1): (TS20, RNA in situ)
- Elk3 (ETS transcription factor ELK3): (TS21, RNA in situ)
- Ttr (transthyretin): (TS21, RNA in situ)
- Fbxw2 (F-box and WD-40 domain protein 2): (TS20, RNA in situ)
- Foxk1 (forkhead box K1): (TS21, RNA in situ)
- Syt13 (synaptotagmin XIII): (TS21, RNA in situ) PMID:20510229
- Nr3c1 (nuclear receptor subfamily 3, group C, member 1): (TS21, RNA in situ)
- Kcnab1 (potassium voltage-gated channel, shaker-related subfamily, beta member 1): (TS21, RNA in situ) PMID:20510229
- Rarb (retinoic acid receptor, beta): (TS21, RNA in situ)
- Dsg2 (desmoglein 2): (TS21, RNA in situ)
- Foxa1 (forkhead box A1): (TS21, RNA in situ)
- Cldn6 (claudin 6): (TS20, RNA in situ)
- Grid2 (glutamate receptor, ionotropic, delta 2): (TS21, RNA in situ)
- Peg3 (paternally expressed 3): (TS21, RNA in situ)
- Osr2 (odd-skipped related 2): (TS21, RNA in situ) PMID:20510229

Structure: urethral plate
Identifier: EMAPA:28555
Parent terms: part of urinary system; part of urethra
